# neuronal intestinal dysplasia type A

Organism: Rattus norvegicus
Source: Alliance of Genome Resources disease annotations
Evidence codes: IEA electronic annotation

An intestinal pseudo-obstruction that is characterized by congenital hypoplasia or aplasia of the sympathetic innervation of the intestine.

Associated genes (1):
- Erbb3 (erb-b2 receptor tyrosine kinase 3): implicated via orthology, IEA based on ERBB3 (Hsa)

Identifier: DOID:0080679
Synonyms: NID A
Parent terms: is a intestinal pseudo-obstruction; is a Familial Visceral Neuropathy
